GO term: cyclin B1-CDK1 complex
Species: Bos taurus
Database: Gene Ontology annotations
Description: A protein complex consisting of cyclin B1 and cyclin-dependent kinase 1 (CDK1). Cyclins are characterized by periodicity in protein abundance throughout the cell cycle. Cyclin-dependent kinases represent a family of serine/threonine protein kinases that become active upon binding to a cyclin regulatory partner.
Identifier: GO:0097125
Parent terms: is a cyclin-dependent protein kinase holoenzyme complex
Aspect: cellular component
Evidence codes: IBA biological aspect of ancestor

Genes annotated directly (2):
- LOC132345077 (G2/mitotic-specific cyclin-B1-like): part of, IBA
- CCNB1 (cyclin B1): part of, IBA
